Organism: Homo sapiens
Source: Rat Genome Database disease ontology annotations
Evidence codes: EXP inferred from experiment; IEP expression pattern

Genes annotated directly (6):
- VCAM1 (vascular cell adhesion molecule 1): EXP from CTD PMID:28851649
- IL18 (interleukin 18): severity, IEP PMID:28697498
- TNF (tumor necrosis factor): EXP from CTD PMID:23627780
- ATP8B1 (ATPase phospholipid transporting 8B1): EXP from CTD
- ABCB4 (ATP binding cassette subfamily B member 4): EXP from CTD
- HDAC3 (histone deacetylase 3): severity, IEP PMID:28697498

Further genes annotated to more specific terms (1):
ABCB11

Disease: intrahepatic cholestasis of pregnancy
An intrahepatic cholestasis characterized by reversible cholestasis typically occurring in the second or third trimester of pregnancy, elevated serum aminotransferases and bile acid level and resolution of symptoms by 2 to 3 weeks after delivery.
Identifier: DOID:0070227
Synonyms: cholestasis of pregnancy; familial intrahepatic cholestasis of pregnancy; familial recurrent intrahepatic cholestasis of pregnancy; gravidic intrahepatic cholestasis; ICP; obstetric cholestasis
Parent terms: is a intrahepatic cholestasis; is a Pregnancy Complications
Child terms with annotated genes: intrahepatic cholestasis of pregnancy 1 (1); intrahepatic cholestasis of pregnancy 3 (2)
